Organism: Sus scrofa
Source: Gene Ontology annotations
Aspect: biological process
Evidence codes: IBA biological aspect of ancestor; IEA electronic annotation

Genes annotated directly (5):
- RAB8B (RAB8B, member RAS oncogene family): involved in, IEA
- PEX19 (peroxisomal biogenesis factor 19): involved in, IBA; IEA
- PEX26 (peroxisomal biogenesis factor 26): involved in, IEA
- PEX3 (peroxisomal biogenesis factor 3): involved in, IBA
- PEX16 (peroxisomal biogenesis factor 16): involved in, IEA

GO term: protein import into peroxisome membrane
The targeting of proteins into the peroxisomal membrane. The process is not well understood, but both signals and mechanism differ from those involved in peroxisomal matrix protein import.
Identifier: GO:0045046
Synonyms: peroxisome membrane protein import; protein transport into peroxisome membrane
Parent terms: is a intracellular protein transport; is a peroxisomal membrane transport; is a protein localization to membrane; is a protein localization to peroxisome; is a establishment of protein localization to peroxisome; is a establishment of protein localization to membrane
